# WAY-634471

Organism: Homo sapiens
Source: Probes & Drugs

Targets (9):
- MAPT (microtubule associated protein tau): biochemical pActivity 4.7
- RELA (RELA proto-oncogene, NF-kB subunit): biochemical pActivity 5.61
- SMN1 (survival of motor neuron 1, telomeric): biochemical pActivity 4.95
- AMPC: biochemical pActivity 5.6
- NPC1 (NPC intracellular cholesterol transporter 1): biochemical pActivity 6.0
- NFKB1 (nuclear factor kappa B subunit 1): biochemical pActivity 5.61
- RAB9A (RAB9A, member RAS oncogene family): biochemical pActivity 6.3
- NFKB2 (nuclear factor kappa B subunit 2): biochemical pActivity 5.61
- TP53 (tumor protein p53): biochemical pActivity 4.9
